# scaRNA localization to Cajal body (GO:0090666)

Organism: Homo sapiens
Source: miEAA, GO Annotations indirect mature

microRNAs (70):
- hsa-miR-149-5p
- hsa-miR-615-3p
- hsa-miR-29a-3p
- hsa-miR-3916
- hsa-miR-607
- hsa-miR-6742-3p
- hsa-miR-6859-5p
- hsa-miR-323a-3p
- hsa-miR-3646
- hsa-miR-378a-3p
- hsa-miR-8075
- hsa-miR-661
- hsa-miR-3148
- hsa-miR-16-5p
- hsa-miR-208a-5p
- hsa-miR-5700
- hsa-miR-935
- hsa-miR-4793-3p
- hsa-miR-15b-5p
- hsa-miR-23b-3p
- hsa-miR-186-5p
- hsa-miR-193b-3p
- hsa-miR-548c-3p
- hsa-miR-6776-5p
- hsa-miR-508-5p
- hsa-miR-27b-5p
- hsa-miR-4712-3p
- hsa-miR-8485
- hsa-miR-3125
- hsa-miR-190a-3p
- hsa-miR-1227-3p
- hsa-miR-4252
- hsa-miR-3941
- hsa-miR-539-5p
- hsa-miR-556-5p
- hsa-miR-6849-3p
- hsa-miR-7703
- hsa-miR-652-3p
- hsa-miR-603
- hsa-miR-331-3p
- hsa-miR-1262
- hsa-miR-329-3p
- hsa-miR-106b-3p
- hsa-miR-455-3p
- hsa-miR-4789-3p
- hsa-miR-766-3p
- hsa-miR-18a-5p
- hsa-miR-6512-3p
- hsa-miR-34c-3p
- hsa-miR-208b-5p
- hsa-miR-6720-5p
- hsa-miR-26a-5p
- hsa-miR-144-3p
- hsa-miR-4728-3p
- hsa-miR-100-5p
- hsa-miR-124-3p
- hsa-miR-5011-5p
- hsa-miR-6736-5p
- hsa-miR-3671
- hsa-miR-5680
- hsa-miR-362-3p
- hsa-miR-195-3p
- hsa-miR-4701-3p
- hsa-miR-1277-5p
- hsa-miR-342-3p
- hsa-miR-4789-5p
- hsa-miR-155-5p
- hsa-miR-16-2-3p
- hsa-miR-320a-3p
- hsa-miR-3658
